Cdc6
Mus musculus, miEAA, NPInter mature

microRNAs (6):
mmu-miR-1941-3p, mmu-miR-136-3p, mmu-miR-92a-2-5p, mmu-miR-1956, mmu-miR-1967, mmu-miR-105
